Organism: Homo sapiens
Source: Enrichr library Rare Diseases GeneRIF ARCHS4 Predictions
Set type: genes associated with a disease
Resource: https://www.ncbi.nlm.nih.gov/gene/about-generif

Genes (200):
ABCB4 ABCG8 ACACB ACO1 ACSM5 ACSS3 ADAMTS7 ADCY6 ADGRL2 ADH1A ADH1B ADH4 ADH6 AFM AGXT ALDH2 ALDH4A1 ANG ANGPTL2 ANGPTL3 AOC3 APOA5 APOC4-APOC2 APOF AQP7
ARHGEF17 ARHGEF40 BHMT2 BOK C14orf180 C1R C1S C3P1 C4A C4B C4BPA C6 C8A C8B C9 CDC42BPB CFHR2 CFHR5 CHRDL1 CIDEA CIDEC CLMP CNOT12 COL16A1 COL18A1
CPB2 CTIF CTNND1 CYP2C8 CYP2C9 CYP2E1 CYP4A11 CYP4A22 CYP8B1 DAB2IP DAG1 DCHS1 DGAT2 DOCK6 DPYS ECM2 EFEMP2 EFS EHD2 EPAS1 EPHX1 F11 F7 F9 FBLN2
FERMT2 FGFR1 FKBP10 FMO3 FSTL1 FTCD FZD4 FZD7 GLYAT GLYATL1 GPAM GPD1 GYG2 GYS2 H6PD HAO1 HAO2 HGFAC HP HPD HPN HPR HPX HSD17B6 INHBC
ITGA7 ITIH1 ITIH4 KNG1 LAMA4 LAMB1 LAMB2 LAMC1 LIPE LPA LRP1 LRP6 MAOB MAT1A MBL2 MCAM MEGF8 MFGE8 MLXIPL MTARC2 MTND4P20 MXRA8 MYH10 MYL9 MYO1C
NDST1 NEO1 NFATC4 NID1 NPR1 OBSL1 ORM1 ORM2 PAH PALM2AKAP2 PALMD PARVA PC PCOLCE2 PDGFRB PGRMC2 PHLDB1 PIPOX PLG PLIN1 PLIN4 PLXNB1 PNPLA2 PON1 PROC
PTK7 PTPN21 PTPRS PXDN RARRES2 RBP4 RBPMS RCOR2 RETSAT RP4-608O15.3 SAA4 SARDH SASH1 SEC16B SELENON SEMA3G SERPINA4 SERPINC1 SERPINF1 SERPING1 SERPINH1 SFRP1 SH3PXD2B SIK2 SLC12A4
SLC22A1 SLC22A7 SLC25A47 SLC2A2 SLC38A3 SLCO1B1 SLIT3 SMO SNX33 SORBS1 TAT TEAD2 TMPRSS6 TNS1 TNS2 TRARG1 TSKU TSPAN9 UGT1A4 UGT2B7 UROC1 VTN ZC3H7B ZCCHC24 ZNF219

Gene list: Hypopituitarism
